Organism: Homo sapiens
Source: Harmonizome dataset Kinase Library Tyrosine Kinome Atlas
Set type: kinase
Association: substrate-kinase associations from high-thorughput and low-thoroughput phosphoproteomics data
Measurement: protein expression by mass spectrometry

Genes (100):
LSM14B PTPRB TWF1 CFAP97 SPTLC2 FHOD1 FHIT ARAP3 THEMIS2 STING1 ARRDC3 GUCY1B1 GOLIM4 RABGAP1L TWF2 PTPRH ZCCHC3 ARHGEF16 NYAP2 F5 LY6G6F CKAP4 ACOX1 CAPN2 GTF2E1
DPH6 VPS28 IPO8 CNBD2 CD244 PPBP KLC3 C9orf78 PDCD4 C2CD2L DAPP1 TEX2 RPS6KB2 SIPA1L1 CEACAM3 ENO2 MS4A2 VSTM4 UQCR10 RNF2 CMPK1 ARHGEF15 DGKK TAMALIN NDUFV2
FCRL4 TRIO NECTIN3 PDZK1IP1 NPHS1 PRAM1 IPO9 EPB41L5 CYP19A1 ZNF512 DOK3 SRCIN1 NAP1L1 CNOT9 DPF2 PLXDC2 RPL10A CLEC12B ZNF598 KIR3DL2 FCRL3 FYB2 RABL6 IL32 LOC102725035
LILRB2 CRMP1 MPIG6B PRRG1 SNRNP200 MAP7D3 HAVCR2 FBXO9 CD300LB C1orf52 KLRC1 PAG1 CHD2 ARHGEF40 NOAZFP RIOK1 PRRC2B GCHFR UMPS VPS35 ARHGEF10L NDUFB5 EIF3B PSME3IP1 ACTR10

Gene set: SRMS
src-related kinase lacking C-terminal regulatory tyrosine and N-terminal myristylation sites.  (NCBI Entrez Gene Database, 6725)
